Organism: Homo sapiens
Source: Harmonizome dataset GeneRIF Biological Term Annotations
Set type: biological term
Association: gene-biological term associations from literature-supported statements describing functions of genes
Measurement: association by literature curation

Genes (10):
BAX, BCL2L1, GJA1, GJA3, GJB1, GJB2, GJB3, GJB6, GJC1, RTN4

Gene set: cx26
